Liver Bud Hepatic Cell Liver Human
Homo sapiens, Enrichr library CellMarker 2024

Set type: marker genes of a cell type
Resource: http://bio-bigdata.hrbmu.edu.cn/CellMarker/

Genes (203):
ABHD14B, ABLIM3, ACSL1, AHSP, AIMP2, AK2, AKR1C1, AKR1C2, ALAS2, ALG8, AMBP, APOH, APOL1, ARID4A, ASNSD1, ATP5MC1, AZGP1, BHMT2, BID, C1R, C1S, CARHSP1, CASP7, CCDC198, CCL20,
CD47, CD58, CDC37L1, CFH, CFHR1, CHCHD2, CLDN1, CPB2, CPM, CPNE8, CSRP1, CYP2J2, CYP3A7, CYP4V2, DDX21, DIAPH2, DNAJC12, DPM3, DUSP23, ECT2, EFHD2, EHHADH, EIF1AY, ELOVL5, EMP2,
EMP3, ENPP1, ERICH5, ESF1, EVA1A, F5, FAM216A, FARSB, FBF1, FILIP1L, FKBP4, FKBP5, FSTL3, FTH1, FXYD1, FXYD2, GAL, GBP1, GLIPR1, GLRX2, GMNN, GNAI1, GPKOW, GPX7, GTF3A,
H2AC18, H2AJ, H2BC12, HP, HPD, HPRT1, HS3ST3B1, HSPB1, HYPK, IDI1, IFI30, IFI6, IFITM3, IFNAR2, IGFBP4, IL1R1, INO80C, INTS13, IP6K3, IRAK2, ITIH2, KHDRBS3, KLF5, KLHL2, KYNU,
LECT2, LMCD1, LRRC61, LTV1, LYRM4, MASP2, MBNL1, MCL1, METTL5, MGLL, MRPL33, MRPS28, MT1A, MT1E, MT1F, MT1G, MT1H, MT1HL1, MT1M, MT1X, MT2A, MYC, MYO1C, NDUFAF2, NDUFAF4,
NFIC, NIP7, NME1, NOP16, NR1H4, OPN3, ORM1, ORM2, OSMR, P2RY6, PALMD, PCF11, PCOLCE2, PDLIM7, PID1, PLEK2, PLP2, PMP22, POLE3, POLE4, POLR3K, PON3, PPIA, PPIF, PRG4,
PSME2, PTRH1, RAB27A, RAB31, RAB32, RARRES2, RCL1, RHOB, RHOQ, RNMT, RRAD, RRP15, RSU1, S100A6, SAA1, SAA4, SCN9A, SDHAF3, SDSL, SEC14L2, SERPINA3, SERPINA4, SERPINB8, SERPINC1, SERPINE1,
SERPINF1, SF3B5, SFN, SIRPA, SLC16A7, SLC38A2, SNORC, SNRPA, SOD2, SPRYD7, SQOR, STEAP3, SVIP, TGFBI, TGM2, TIMP1, TMEM109, TMEM176A, TMEM176B, TNFSF14, TUBA1B, TUBA4A, TYW3, UGP2, UGT2B4,
UGT2B7, VAMP5, VIM
